Organism: Homo sapiens
Source: miEAA, miRPathDB KEGG mature

microRNAs (1):
hsa-miR-941

microRNA set: Glycosaminoglycan degradation
